# TG(20:3(5Z,8Z,11Z)/18:3(9Z,12Z,15Z)/18:3(9Z,12Z,15Z))

Organism: Homo sapiens
Source: Harmonizome dataset HMDB Metabolites of Enzymes
Set type: metabolite
Association: protein-metabolite associations by manual literature curation
Measurement: association by literature curation

Genes (34):
APOA1 APOA4 APOA5 APOB APOC3 APOE CD36 CEL CES1 CETP CPT1A CPT1B CPT2 DGAT1 DGAT2 LIPA LIPC LIPE LIPF LIPG LPL MGLL MOGAT1 MOGAT2 MOGAT3
MTTP P4HB PLB1 PNLIP PNLIPRP1 PNLIPRP2 PNPLA3 PNPLA4 SLC27A1

Link: http://www.hmdb.ca/metabolites/HMDB51294
